Transcription factor: Runx2 (runt related transcription factor 2)
Organism: Mus musculus
Source: UniBind robust binding sites (part 1 of 7)
Method: ChIP-seq peaks with a well-placed motif match, within 1000 bases of a transcription start site; from most of the collection's experiments

Genes with a site, most supported first (19556):
Atp6v1h, Ly96, Stat1, Idh1, Pikfyve, Cops9, Relch, Pign, Rnu4atac, ENSMUSG00000107722, Slc35f5, Rbbp5, 6030442K20Rik, Gm37368, Cep350, ENSMUSG00000102833, Atf6, ENSMUSG00000053925, Cfap126, Rab3gap2, Cenpw, Rwdd1, Gm48045, Tspyl4, Lims1,
ENSMUSG00000055958, ENSMUSG00000112592, Tbata, Herc4, ENSMUSG00000045391, Csnk1g2, Sf3a2, Plekhj1, Dohh, Glt8d2, Prdm4, ENSMUSG00000054027, Tmbim4, ENSMUSG00000112716, Cdk4, Slc35e4, Urgcp, Ube2d-ps, Sertad2, Ccdc88a, Skp1, Iba57, Dhrs7b, Aldh3a2, Trim16,
Slc25a35, Lgals9, Mrpl45, Arhgap23, Cdk12, Rdm1, Arf2, Gprc5c, Recql5, Sap30bp, Unk, Srp68, Birc5, Usp36, Sgsh, Slc26a11, P4hb, Rhob, Rdh14, Cmpk2, Hectd1, ENSMUSG00000064489, Gm19951, Gm10432, Vrk1,
H4c8, Gm11335, Gm47065, ENSMUSG00000114665, Gm36346, Hnrnpk, Rmi1, Isca1, ENSMUSG00000089875, ENSMUSG00000102282, Zfp729a, ENSMUSG00000114923, F2r, Mir3075, Pbrm1, Gnl3, Lgals3, Chd8, Irf9, ENSMUSG00000114446, Ropn1l, Gm49208, Cpq, Gm8705, Atp6v1c1,
Deptor, Zfp623, Exosc4, Gm36738, Tnrc6b, Rbx1, Samm50, ENSMUSG00000089680, Creld2, Alg12, Gxylt1, Ccnt1, ENSMUSG00000091050, Ddx23, Prkag1, Troap, Gm34284, AU021063, Zfp740, Trap1, Gspt1, Mir1945, Mpv17l, Pdxdc1, Cebpd,
Ppil2, Eif2b5, Pcyt1a, Mylk, Fbxo40, Pcnp, Nit2, ENSMUSG00000097876, Ifngr2, Smim11, Runx1, C2cd2, Gm21926, Scaf8, Mrpl18, Tcp1, Psmb1, Tbp, Lnpep, E4f1, Telo2, Gm17382, Zfp870, Runx2, Mad2l1bp,
Ccnd3, Alkbh7, Ralbp1, ENSMUSG00000117335, Gm31645, Rhoq, Msh6, Crem, Map3k8, 4833419F23Rik, Gm50096, Thoc1, Adnp2, ENSMUSG00000117888, Cyb5a, 1810055G02Rik, Gm36608, Aldh3b1, Mrpl49, Fau, Gm50198, Ccdc86, Gm50130, Plgrkt, Entpd7,
Nfkb2, Cnnm2, Ccdc186, Ablim1, Prpf18, Traf2, Rexo4, Abl1, Ak1, Mmadhc, Gm13483, Alkbh3, Mapkbp1, Stard9, Zc3h6, Gm10762, Nop56, Shld1, Pltp, Gm11475, Adnp, Gmeb2, ENSMUSG00000048106, Ect2, 1700125G22Rik,
Pld1, Ttc14, ENSMUSG00000106508, Iqgap3, Pmf1, S100a11, Prpf3, Gm26594, Hmgcs2, Lrig2, ENSMUSG00000105659, Lamtor5, ENSMUSG00000088185, Gm43435, Wdr47, Usp53, Selenof, Hs2st1, Slc35a1, Smim8, Dcaf12, Tln1, Creb3, Magoh, St3gal3,
Usp48, Capzb, Faap20, Vwa1, Napepld, Orc5, 6030443J06Rik, ENSMUSG00000106269, Abcb8, Nub1, Prkag2, 2900005J15Rik, ENSMUSG00000088842, Ost4, Ift172, Pdgfra, Gm42803, Utp3, Rchy1, Thap6, Nup54, 5430416N02Rik, ENSMUSG00000098711, ENSMUSG00000098793, Gm42690,
Lin54, ENSMUSG00000088742, ENSMUSG00000094377, Naa25, Fam216a, Gpn3, Arpc3, Kmt5a, Ywhag, Polr2j, Mospd3, ENSMUSG00000105408, Mad1l1, Zfp12, 8430423G03Rik, ENSMUSG00000097321, Atp6v1f, Cyren, Casp2, Zyx, Lrrc61, Tax1bp1, Gm43966, Sfxn5, Copg1,
Tmem43, Chchd4, Kdm5a, Nop2, Parp11, Gpr19, 2810454H06Rik, Atf7ip, Gm44140, Gm20715, Kptn, Clptm1, Pop4, Gm28453, Gas2, Mphosph10, Mcee, Pde8a, Mrpl48, Pik3c2a, ENSMUSG00000108461, Bola2, Slx1b, Trappc5, Gm45231,
Gm7461, Gm32540, Ing1, Erich1, ENSMUSG00000074461, Golga7, Gm45412, Nsd3, Slc25a4, Arrdc2, Ccdc124, Myo9b, Haus8, Pgls, Calr3, 1700030K09Rik, Gm26887, Rbl2, Edc4, Wwp2, Psmd7, Foxf1, Spg7, Eif3g, Kank2,
Bbs9, Zw10, ENSMUSG00000105991, Ncam1, Dlat, Acat1, Rcn2, Ppcdc, Cox5a, Parp6, Tpm1, Gtf2a2, Cdc50a, 4930429F24Rik, Gm37805, Atr, 1700065D16Rik, Amotl2, Tmem115, Arih2, Osbpl10, Nktr, Wdr13, Efnb1, Tsc22d3,
Vcf2, Mrpl15, Tram1, Eloc, D030040B21Rik, Mrpl30, Mitd1, 1700066M21Rik, 4930558J18Rik, ENSMUSG00000103822, Ctdsp1, Ankzf1, Atg9a, Ube2f, Stk25, Gm28536, Dtymk, ENSMUSG00000096712, Shisa4, Camsap2, Drc8, Mtarc1, Flvcr1, Ppp2r5a, A330023F24Rik,
Gm16897, Cnksr3, Lats1, Gm20655, Rps12, Gm23130, Tspyl1, Tube1, Fam229b, Gtf3c6, ENSMUSG00000065870, Snord3a, Cd164, Pdss2, Atg5, Ranbp2, Ddx21, Gm47257, Cdk1, Ptbp1, E130317F20Rik, Ndufs7, Timm13, Nup107, Ppm1h,
Tsfm, B4galnt1, Pan2, Limk2, ENSMUSG00000084170, Polm, Pold2, Tns3, Actr2, Rtn4, Mat2b, Ublcp1, Mgat4b, Kif3a, A430108G06Rik, Rapgef6, Zfp672, ENSMUSG00000087347, Mapk7, Slc43a2, Dbil5, Gemin4, Ksr1, Dhrs11, 4930502E09Rik,
Myo19, Pigw, Cacna1g, Vat1, ENSMUSG00000065767, Arl4d, Kif18b, Taco1, ENSMUSG00000085255, Tex2, Ddx5, Btf3-ps13, Armc7, Trim65, Tnrc6c, ENSMUSG00000043993, Ttc32, Ywhaq, Gm4419, Hbp1, Psma6, 5830428M24Rik, ENSMUSG00000091942, Gm47196, Gm10433,
Gm48296, Rcor1, Esyt2, Ggps1, Arid4b, Zscan12, Zkscan4, H2bc6, H1f4, ENSMUSG00000080741, Gmds, ENSMUSG00000113965, Serpinb9, Cks2, Gm48550, Ddx41, ENSMUSG00000114633, Fancc, Tmem161b, A230107N01Rik, Ccnh, Tmem167, Xrcc4, ENSMUSG00000114282, Shisal2b,
Ttc5, Gm43766, Dad1, Abhd4, Oxa1l, Mrpl52, Med4, Dgkh, Kbtbd7, ENSMUSG00000088971, Dzip1, ENSMUSG00000115652, Oxct1, ENSMUSG00000087221, Card6, Rpl37, Slc25a32, Dcaf13, Gm19510, ENSMUSG00000093387, Arc, Tigd5, Sharpin, Maf1, Arhgap39,
Atf4, Gm31462, 8430426J06Rik, Pim3, Rabl2, Vdr, Itgb7, Cbx5, Mgrn1, Anks3, Dnaaf8, ENSMUSG00000087168, Pmm2, Tmem186, Zc3h7a, Mapk1, Lpp, Xxylt1, Itgb5, Ift57, Hspa13, Cfap298, ENSMUSG00000116607, Dynlt1b, Riok2,
Gm53028, Srrm2, Pkd1, Rps2, Snora64, Snora78, ENSMUSG00000090101, Stub1, Mcrip2, Axin1, Uqcc2, Plcl2, Fer, A930002H24Rik, Pja2, Ttc7, 4833418N02Rik, Gm6225, Mtpap, Wdr36, Nrep, Gm10549, Marchf3, Seh1l, Gm26910,
Poli, A930001C03Rik, Pcx, Mrpl11, B4gat1, Gm50388, Sf3b2, Gm50203, Arl2, Polr2g, Hnrnpul2, Fth1, Fads2, Fen1, Tmem258, ENSMUSG00000118047, Cstf2t, Ppp1r3c, Cutc, Cox15, Pcgf6, Sfr1, Smndc1, ENSMUSG00000117768, Eif3a,
Dennd10, Dclre1c, Trdmt1, Pnpla7, Mrpl41, Wdr5, Cercam, ENSMUSG00000039798, Miga2, Gm13427, Cntrl, Zbtb6, Rabgap1, Zbtb26, Rbm43, Ttc21b, Ssb, Dync1i2, Ckap5, Pax6, Rmdn3, Coxfa4l3, Snrnp200, 1810024B03Rik, Adra1d,
Gm14052, Dtd1, Tm9sf4, Acss2, Pigt, Acot8, Zswim3, ENSMUSG00000085129, Gnas, Tcea2, Zc2hc1a, ENSMUSG00000082766, Nceh1, Mir3092, Rab33b, Gm38160, Mir8120, Rsrc1, Krtcap2, Trim46, Plekho1, Rnf115, Polr3c, Sec22b, Gm15999,
Wars2, Csde1, Strip1, ENSMUSG00000078604, Csf1, Tmem167b, Stxbp3, Agl, Sec24d, Larp7, Zgrf1, Elovl6, Gm35986, Trmt10a, Mttp, Gbp3, Odf2l, Rabggtb, Gm43400, Srsf11, Lrrc40, Gm43362, Asph, ENSMUSG00000092724, Rbm12b1,
Otud6b, Pip4p2, B4galt1, Sigmar1, Arhgef39, Tgfbr1, Cdk5rap2, Tmem59, Tceanc2, Kif2c, Trappc3, Phactr4, Gpn2, Casp9, Rpl22, Pmpcb, 5031425E22Rik, Hycc1, Chpf2, Nom1, Il6, ENSMUSG00000101678, Gtf3c2, Zfp512, ENSMUSG00000106950,
Fam53a, Slbp, ENSMUSG00000106834, Tmem129, Tacc3, Lap3, Tmem33, Gm40314, Guf1, ENSMUSG00000107291, Nfxl1, Gm19619, Cfap299, Gm43592, Gm42797, Myo1h, Triap1, Gatc, ENSMUSG00000096243, Pebp1, Ift81, Tfr2, Cox19, Rpl21, St7,
Snd1, Hilpda, Ahcyl2, Ssbp1, Gars1, Dguok, ENSMUSG00000097693, 1810044D09Rik, Arl6ip5, Jagn1, Atg7, 6820426E19Rik, Hnrnpf, ENSMUSG00000042087, M6pr, Apobec1, Ube2m, Pou2f2, Zfp74, ENSMUSG00000063623, Josd2, Pold1, Irf3, Bcl2l12, Snrnp70,
Sphk2, Rpl18, Herc2, Gm34121, Tm2d3, Clns1a, Rsf1os2, Pgap2, Nup98, Smpd1, Trim3, Zbed5-ps, Arl6ip1, Ccp110, Polr3e, Zfp688, Bckdk, Fam53b, Mtg1, Cd151, Gm10575, Snapc2, Tubgcp3, 4931415C17Rik, Dlc1,
Frg1, Cbr4, Ints10, Zfp963, Gatad2a, Rab8a, Gm16091, Tom1, Gm45822, D8Ertd738e, Rnaseh2a, Got2, Nutf2, ENSMUSG00000110586, Wdr59, Mbtps1, Gse1, Birc2, Cep57, Fam76b, Zfp558, Mrpl4, Kri1, Yipf2, Timm29,
Hspa8, Oaf, Usp2, Bco2, Il18, Gm5122, Snhg5, Msl2, Rnf123, Map4, Kif9, Klhl18, Azi2, Mir5617, Ercc6l, Jpx, ENSMUSG00000099189, Ap1s2, Gm38049, Arid5a, Cnnm3, Vwa3b, ENSMUSG00000104310, Bzw1, Cdk15,
Lancl1, ENSMUSG00000093956, Rpl37a, Nucleolin, ENSMUSG00000073627, Gm28199, Hdlbp, Septin2, Sept2, Ubxn4, Rassf5, Gm38140, Tmem183a, Cfh, Ptgs2, Ptgs2os, Tor3a, Fam20b, Cacybp, 4933417C20Rik, Mpzl1, Nuf2, Fcrlb, Fcgr4, Ly9,
Pex19, Tfb2m, Cnst, Sde2, Cnih4, Degs1, ENSMUSG00000097416, Gm30906, Txlnb, Mical1, Cep57l1, Sesn1, Snx3, Mtres1, Serinc1, Ccdc138, Tysnd1, Gm49454, Slc19a1, Agpat3, Gm47992, Cdc34, Stk11, Gamt, Uqcr11,
Lta4h, Mdm2, Saxo6, ENSMUSG00000040195, Stat2, Znrf3, Fignl1, Pno1, Dnaaf10, Ehbp1, Cct4, Gm12092, ENSMUSG00000085772, ENSMUSG00000045877, Med7, Msantd5l, Sar1b, Xtbd1, 2310033P09Rik, ENSMUSG00000072898, Snap47, Jmjd4, Rai1, Specc1, Zzef1,
Cyb5d2, Mir132, Mir212, ENSMUSG00000109715, Myo18a, Tlcd1, ENSMUSG00000070354, Evi2a, Lhx1, Krtap1-5, Rab5c, Nbr1, Brca1, Myl4, Cep95, Prkar1a, ENSMUSG00000087259, Fbf1, Acox1, Ten1, Jmjd6, Mettl23, ENSMUSG00000053613, Cpsf3, ENSMUSG00000062352,
ENSMUSG00000096349, Klhdc2, Atl1, Map4k5, Ppm1a, Wdr89, Max, Zfyve1, Abcd4, Ylpm1, Acyp1, Ttc7b, Lgmn, Eif5, ENSMUSG00000053499, Zfp184, Gm11280, Gm11343, Gm11369, 4930447K03Rik, Gm15908, Gm47348, Fam8a1, Diras2, Rnf44,
Zfp595, Clptm1l, Cep72, Pdcd6, Erap1, Cox7c, ENSMUSG00000092116, Fcho2, Il6st, Arl15, Il3ra, Rtraf, Dnajc9, Ap3m1, Adk, Dennd6a, Sh3bp5, Gnpnat1, Mdp1, Zdhhc20, Cdadc1, Spata13, Sacs, Pinx1, Pibf1,
Dis3, Mir5130, Kctd12, Dnajc3, Amacr, Cmbl, Rpl30, ENSMUSG00000115685, Asap1, Efr3a, Commd5, Rbfox2, Lgals2, Gga1, Lgals1, Kdelr3, Gm24204, Xrcc6, Desi1, Ttll12, Nup50, Lmbr1l, 4930578M01Rik, Bcdin3d, Aaas,
Gm36246, Tarbp2, Hapstr1, Socs1, Yars2, Abcc5, Magef1, Fam43a, Dynlt2b, Zfp148, 1700007L15Rik, Igsf11, Son, Gart, 1700029J03Rik, 1600002D24Rik, Tiam2, Arid1b, T2, Qki, Wtap, Sod2, Zfp160, Zfp13, Antkmt,
Mettl26, Zbtb9, Gm50253, U2af1, Gm49999, Akap8l, Dhx16, Cdc5l, B230354K17Rik, Mrps18a, Gtpbp2, Srf, Cnpy3, Sh3gl1, Ubxn6, Micos13, Spdya, Gm25406, Ltbp1, Gm37555, Gm49985, Calm2, Bambi, Epc1, Mapre2,
Epb41l4a, Srp19, ENSMUSG00000065145, Diaph1, Rnf14, Dctn4, Nedd4l, ENSMUSG00000076229, ENSMUSG00000117754, Hdhd2, Haus1, Epg5, Gm52988, Rbm4b, Ppp2r5b, Men1, Slc3a2, Gm25855, Gm25894, ENSMUSG00000108414, Eef1g, ENSMUSG00000064032, Zfp91, Lpxn, Gm44505,
Ranbp6, Sgms1, Fas, Ch25h, Pank1, Avpi1, Kazald1, Poll, Dpcd, Fbxl15, Add3, Pdcd4, Cacul1, Optn, Gm13293, Itga8, Arl5b, Nsun6, Med22, Rpl7a, Gm23969, Ptpa, St6galnac6, ENSMUSG00000085463, Rabepk,
Rab14, Acvr2a, Hat1, ENSMUSG00000085439, Scrn3, Cirsr, Slc35c1, Api5, Nat10, Bmf, Haus2, Lrrc57, Dtwd1, Fam227b, Bcl2l11, Ttl, ENSMUSG00000087151, Ap5s1, ENSMUSG00000086831, Pcna, ENSMUSG00000087377, AU019990, Crnkl1, Cfap61, Gzf1,
Fkbp1a, ENSMUSG00000087433, Trp53inp2, Uqcc1, Snhg17, Actr5, Ccn5, Ncoa5, Zmynd8, Trp53rkb, Slc9a8, Rtf2, LOC118568483, Zfp512b, Polr3k, Cp, Gm26040, Mfn1, Serp1, Eif2a, Slc33a1, Plrg1, Smg5, Ubqln4, Lamtor2,
Ash1l, Dap3, Chtop, S100a4, Snx27, Gm42679, Arln, 4933405D12Rik, Sec24b, Gm4861, Spata1, Gng5, Ifi44l, Cpne3, ENSMUSG00000087049, C9orf72, ENSMUSG00000084828, Fam219a, Dnai1, Atosb, Tmem268, Orc1, Prpf38a, Kti12, Faf1,
Slc2a1, Ppcs, Zmynd12, Ctps1, Psmb2, Snora16a, Snhg12, ENSMUSG00000105911, Sesn2, Gm12981, Clic4, Hmgcl, Luzp1, Klhl21, Gm9768, Acot7, Fam133b, Gm43017, Krit1, Ankib1, Ptpn12, Prkag2os2, Insig1, Gm26608, Zfp513,
ENSMUSG00000097271, Wfs1, ENSMUSG00000093029, Aasdh, Ppat, Paics, Gm43086, Uso1, Sec31a, Tgfbr3, Pgam5, Dynll1, ENSMUSG00000086368, Bicdl1, Gm15747, Gm43813, Ccdc62, Pitpnm2, Slc15a4, Gm43474, Zfp11, Vkorc1l1, Tmem270, ENSMUSG00000029720, Fbxo24,
Lrch4, Spacdr, Zscan21, Ttyh3, Pan3, Gm15409, ENSMUSG00000108207, Gm43690, 1700019G24Rik, Glcci1, Gm42852, Fam3c, Lncpint, 2210408F21Rik, Repin1, Gm44965, Avl9, Serbp1, Rnf103, Tgoln1, Gm44145, Mogs, 1700003E16Rik, Wdr54, Isy1,
Gm44105, Gm45218, ENSMUSG00000045095, Mitf, Mtmr14, Brpf1, Gm43935, Hrh1, Tsen2, Zfp637, Csgalnact2, Rhno1, Foxm1, ENSMUSG00000107946, Lockd, Zik1, Zfp446, Ercc1, Smg9, Akt2, Zfp607b, Dyrk1b, Yif1b, Plekhf1, Rpl13a,
Cyth2, Gm45444, Nipa2, ENSMUSG00000087178, ENSMUSG00000086628, Gm44645, Aen, Ankrd42, Gm37008, Omp, Neu3, Rnf169, Rab6a, Eef2k, Slc68a2, Cdr2, Maz, Tial1, Gm32816, Lrrc27, Stk32c, Gm45328, Inpp5a, Rplp2, Map2k7,
Gm49320, Arhgef7, Pofut3, Purg, ENSMUSG00000087266, Cilp2, Jund, ENSMUSG00000080058, Pik3r2, ENSMUSG00000100691, Colgalt1, Eps15l1, Gm45779, Podnl1, Prdx2, Thsd8, Trir, Mylk3, Gm27016, Herpud1, Gm15890, Dok4, Cnot1, 4930513N10Rik, Slc38a7,
Fhod1, Slc9a5, Adat1, Banp, Gm27011, Zfp469, Cdt1, Cog2, Sipa1l2, Aplp2, Tbrg1, Cenatac, Nxpe4, ENSMUSG00000094201, Clpx, Elovl5, Ibtk, ENSMUSG00000103715, Dipk2a, Slc9a9, Gk5, Dzip1l, Col6a5, Abhd14b, Dcaf1,
Manf, ENSMUSG00000090207, Tusc2, Gm24259, Dync1li1, Wdr48, Gm2449, Gm26797, Ddx3x, Nkap, Cd99l2, Bcap31, Abcd1, Hcfc1, Irak1, Mir718, Mir5132, Cxcr3, Pin4, Diaph2, Tsr2, Kdm5c, Snhg6, Lactb2, Rab23,
Lipt1, Gm16151, 1700066B17Rik, Stk17b, Hspd1, Hspe1, Mpp4, Gm28411, Sumo1, Nbeal1, Cyp20a1, Cnppd1, Retreg2, Wdfy1, Gpr39, Mapkapk2, Ppp1r15b, Gm26616, Snrpe, Zbed6, Zc3h11a, Glrx2, Abl2, Pigc, Gm38304,
2810442N19Rik, Mir199a-2, Dnm3os, Sft2d2, Adamts4, Alyref2, ENSMUSG00000094668, Ifi204, Eprs1, ENSMUSG00000097261, Ptpn14, Rps6kc1, Rmnd1, Dcph1, Stxbp5, ENSMUSG00000112146, Bclaf1, ENSMUSG00000069713, Arhgap18, Hk1, Hk1os, Rhobtb1, Bicc1, Rab36, Bcr,
Pwp2, Thop1, Fzr1, Ppp1r12a, Rab21, ENSMUSG00000112301, Dyrk2, ENSMUSG00000087163, Selenom, Mtmr3, Ppp3r1, Tmem17, Clk4, H2bc26, Trim11, 2310058D17Rik, Srebf1, Prpsap2, Pigl, Ctc1, Inpp5k, Traf4, Supt6, Sdf2, Rnf135,
Rffl, Slfn8, Znhit3, Mir5110, Cltc, Scpep1, Ankrd40, Pdk2, Phospho1, Rara, Aarsd1, Ccdc43, ENSMUSG00000078635, Gosr2, C130046K22Rik, Cdc27, Polg2, Vcf1, Jpt1, Wbp2, Sphk1, Baiap2, Gm11767, Aspscr1, Metrnl,
Ldah, ENSMUSG00000112694, Adi1, Sypl1, 4933406C10Rik, Mgat2, Rpl36al, Sav1, Exd2, Fam161b, Coq6, Gm46369, Gtf2a1, Itpk1, Glrx5, ENSMUSG00000088789, ENSMUSG00000113722, Ccnk, Setd3, Tnfaip2, Gm15996, Gm48079, ENSMUSG00000082396, Cdkal1, Bphl,
Eci2, Gm47730, Arl10, Tmed9, Gm47918, Tut7, ENSMUSG00000114354, Gm47584, Zfp87, Gm26965, Zfp738, Tent4a, Wdr41, Tnpo1, Map1b, Pik3r1, Cep15, Gm49355, Arf4, ENSMUSG00000090861, Tasor, Rabggta, Cbln3, Khnyn, Cpap,
Ift88, ENSMUSG00000102151, Elp3, Rhobtb2, Ccar2, Klf5, Mir17hg, Fbxo4, Wdr70, Tars1, Rspo2, Emc2, Gm10373, Ebag9, Tnfrsf11b, ENSMUSG00000116289, Ptk2, Gm49066, Scrib, Maff, L3mbtl2, Rangap1, Aco2, Phf5a, Gtse1,
Lrrk2, Pfkm, Gm25897, Calcoco1, Vasn, Mzt2, Top3b, St6gal1, Ccdc50, Acap2, Polq, Rabl3, Gtf2e1, 4932412D23Rik, Spice1, ENSMUSG00000022639, Tbc1d23, 4930453N24Rik, Tmem50b, B230307C23Rik, ENSMUSG00000097874, Synj2, Zfp229, Paqr4, Amdhd2,
Ndufb10, Atp6v0e, ENSMUSG00000117007, Gm26885, 9130008F23Rik, F630040K05Rik, Kdm4b, Zbtb14, ENSMUSG00000117069, Cdc42ep3, Gm17315, Hnrnpll, Galm, Gm30794, Mir1893, Gm28529, Gm50079, ENSMUSG00000097440, Zfp397, Pik3c3, Ercc3, Ube2d2a, Gm37643, Tcf4, Rab27b,
4930503L19Rik, Stard6, Smad4, Mbd1, Smad2, Pstpip2, Tesmin, Ndufs8, Ssh3, Fibp, Snx32, Slc25a45, Znhit2, Sac3d1, Gm54798, Spindoc, ENSMUSG00000099923, Ttc9c, Mrpl16, Rfk, Stambpl1, A830019P07Rik, Kif11, Zfyve27, Hps1,
Gm16244, Fbxw4, Xpnpep1, 4833407H14Rik, Shoc2, Bbip1, Habp2, Suv39h2, Atp5f1c, Kin, Arrdc1, Anapc2, Ssna1, Inpp5e, Surf6, Cstad, Usp20, Qrfp, Ciz1, Dennd1a, Golga1, Scai, Nr4a2, Acvr1, Dhrs9,
Gm13632, Sestd1, P2rx3, 2810002D19Rik, Eif3m, Fmn1, Dph6, Gm13972, Gm13973, Chst14, Chp1, Exd1, Ndufaf1, Capn3, Mfap1b, Sppl2a, Zfp661, Chchd5, Mrps26, 4930473A02Rik, Rnf24, Cds2, Rrbp1, Nfs1, Romo1,
Ndrg3, Samhd1, Rbl1, Blcap, Gm14321, Rae1, Mynn, Sec62, ENSMUSG00000097786, ENSMUSG00000083388, Afg2a, Nudt6, Gm37826, Dclk1, Rnf13, Dhx36, Fhdc1, Cct3, Tsacc, Msto1, Slc50a1, Pygo2, Adamtsl4, Alg14, ENSMUSG00000106455,
Bcar3, Cyp2u1, ENSMUSG00000097761, Pkn2, Gm43646, 9530052C20Rik, Pigk, Ankrd13c, Wls, Nsmaf, Trp53inp1, Tmem67, Rbm12b2, Map3k7, Ubap2, Myorg, Il11ra1, Pigo, Cavin4, ENSMUSG00000082613, Megf9, Tle1, C630043F03Rik, Dennd4c, Itgb3bp,
Oma1, ENSMUSG00000028612, Efcab14, C530005A16Rik, Ccdc163, Mmachc, Rlf, Map7d1, Zmym4, ENSMUSG00000103366, Fblim1, Mthfr, Tardbp, Nadk, Slc35e2, Cyp51, Gtpbp10, Crot, ENSMUSG00000099209, Gm37153, Armc10, Fbxl13, Nup42, Agap3, Lmbr1,
ENSMUSG00000097561, Abhd1, Preb, Yes1, Maea, Gm43851, Bod1l, Gm43685, Gm3716, N4bp2, ENSMUSG00000106978, Antxr2, Gpat3, Ptpn13, Spp1, Gm42793, Cdc7, Tmed5, Camkk2, Gm43684, Kdm2b, Mlxip, Ddx55, Mrps17, Asl,
Tpst1, Rabgef1, Gtf2ird2, Mir7228, Hip1, Ufsp1, Mir8116, Fam20c, Foxk1, Fbxl18, Zfp655, B3glct, Smim30, 1110019D14Rik, Cul1, Krabd3, Gm16630, Scrn1, Lsm5, Lancl2, Vopp1, Gm31520, Gm26640, Suclg1, Zfp638,
Tmf1, ENSMUSG00000108038, ENSMUSG00000107434, Zfp239, Spsb2, Mrpl51, Ncapd2, Itfg2, Smim10l1, Etv6, Mgp, Zfp787, Gm45841, Gm36371, Zfp444, ENSMUSG00000098900, ENSMUSG00000110105, Sae1, Kcnn4, Ccdc97, Prx, Zfp974, Supt5, Samd4b, Pak4,
Zfp507, E130304I02Rik, Emc10, Garin5a, Gtf2h1, Hps5, Misfa, Gm2788, Klhl25, Polg, ENSMUSG00000108599, ENSMUSG00000109383, Pold3, Dennd5a, Tmem41b, Mical2, Nupr1, Ino80e, Hirip3, Mylpf, Tbc1d10b, Tacc2, Ppp2r2d, Mapk1ip1, Krtap5-25,
Pnpla6, Gm15353, Fgfr1, Letm2, ENSMUSG00000043794, Ddhd2, Gm17484, Erlin2, Wrn, Sorbs2, Zfp964, Zfp866, Ell, Rpl18a, Ano8, Tecr, Yju2b, Gm45427, Polr2c, Tk2, B3gnt9, Slc7a6os, Prmt7, Cfdp1, ENSMUSG00000097812,
Piezo1, Alkbh8, Mir5618, Gm17571, Tyk2, Qtrt1, Gm16853, Hyls1, Pate2, Msantd2, Panx3, Mir100hg, ENSMUSG00000111511, Usp28, Psma4, AY074887, Nrg4, Snupn, Prmt2ip, Cd276, Myo1e, Mindy2, Snx14, Nck1, Cep63,
Anapc13, Ackr4, Poc1a, Rassf1, Hyal2, Rbm5, 4930447F24Rik, Klhdc8b, Qrich1, Dhx30, ENSMUSG00000110730, Utp14a, ENSMUSG00000015290, Slc10a3, Ikbkg, Fam3a, Gm14748, Fam90a1b, Apoo, Siah1b, Gm1720, Eya1, Paqr8, 6720483E21Rik, Tram2,
Prim2, 1700001G17Rik, Zfp451, ENSMUSG00000102676, Poglut2, Bivm, Gm8307, Casp8, Abi2, ENSMUSG00000100811, Atic, Fn1, Apol7d, ENSMUSG00000099707, Abcb6, Acsl3, Utp14b, Agfg1, ENSMUSG00000093782, Arl4c, Ackr3, Lrrfip1, Gm19085, Kif1a, Ing5,
Kdsr, Ccnt2, 2900009J06Rik, ENSMUSG00000099959, Cyb5r1, Ddx59, 9230116N13Rik, Dennd1b, Rgs2, Swt1, Trmt1l, Rgl1, Soat1, 4930523C07Rik, ENSMUSG00000104111, Tmem63a, Aida, Brox, Atf3, Traf5, Gm26879, Sash1, B230208H11Rik, ENSMUSG00000111970, Calhm6,
Nt5dc1, Ascc3, Tbc1d32, Chst3, Sgpl1, Sar1a, ENSMUSG00000112581, Jmjd1c, Kiss1r, R3hdm4, Abhd17a, Gm29093, Pip5k1c, Cdk17, Cradd, Socs2, Gm29674, Cand1, Irak3, Ctdsp2, Mettl1, Arhgef25, Cs, Coq10a, Rnf41,
Rnf215, H2az2, Sec61g, Gm12022, Pus10, Pex13, Cfap36, Prorsd1, ENSMUSG00000085165, Mtif2, Nprl3, Ubtd2, Clint1, Lsm11, Hnrnph1, Vdac1, Carinh, Fnip1, Trim17, H2ac25, ENSMUSG00000106175, Rasd1, ENSMUSG00000085532, Pafah1b1, Sgsm2,
Crk, Rflnb, Phf12, Fam222b, ENSMUSG00000055072, Mrm1, Phb1, Zfp652, Zfp652os, Cisd3, Dnajc7, Nkiras2, Stat5b, Ifi35, ENSMUSG00000065944, LOC115487808, Cep112, Mtnap1, Cdc42ep4, Ush1g, Otop2, Tsen54, Cyth1, Qtgal, Rnaseh1,
Pnpla8, Gm47096, Brms1l, Fbxo33, Psma3, Dcaf5, Zc2hc1c, Snw1, Galc, Gm47439, Ppp2r5c, Yae1d1, Gm48778, Gpr141, Zscan26, Prss16, Zfp322a, H3c7, H4c4, Pxdc1, Gm48703, Gcnt2, ENSMUSG00000114662, Gfod1, Omd,
Tspan17, Lman2, Ercc6l2, Zfp493, ENSMUSG00000113796, ENSMUSG00000112964, Arrdc3, Lysmd3, Rasa1, Gm47216, Lhfpl2, Zbed3, Gm48609, Btf3, Gm9828, Gm15287, Ankrd55, ENSMUSG00000088814, Itga1, Gm49395, Rpl15, Nkiras1, Vdac2, Ccdc66, Tkt,
Bap1, Phf7, Dph3, Oxnad1, 3425401B19Rik, Gm28651, Tspan14, Ngdn, ENSMUSG00000114697, Pdlim2, Sorbs3, Nudt18, Dmtn, Diaph3, Commd6, Lmo7, Pcca, Selenop, Gm16311, Gm5468, Ankrd46, Trps1, Mir1907, Tbc1d31, Gm7691,
Gm37947, 4933427E11Rik, Jrk, Ccdc166, Slc33a2, Il2rb, Ankrd54, Cby1, Fam227a, Cbx6, Npcd, Cyb5r3, Gm49463, Zbed4, Selenoo, Prickle1, Wnt1, 1700120C14Rik, Mcrs1, Smarcd1, Cox14, Rarg, Slc61a1, Copz1, Mir148b,
Cdip1, Glyr1, Ubn1, Crkl, Thap7, Gm49785, Tra2b, AU015336, Ncbp2, Ncbp2as2, Snx4, Hspbap1, Gsk3b, Tmem39a, Ccdc191, Qtrt2, D16Ertd472e, Gm49570, Map3k7cl, Rcan1, Setd4, Fam120b, Zfp995, Clcn7, Luc7l,
Mtch1, Glo1, Akap8, Zfp871, ENSMUSG00000091968, Rrp36, Mpnd, Hdgfl2, Safb2, Safb, Ndufa11, Vmac, Slc25a23, Tmem232, Ppp4r1, Ankrd12, Dpy30, Thada, Mcfd2, Msh2, Ston1, Cables1, Hspa9, Spata24, Gm50318,
Pura, ENSMUSG00000085289, Sh3rf2, Tnfaip8, Cep120, Phax, Aldh7a1, Pdgfrb, Grpel2, 1500015A07Rik, Gm26972, Zbtb7c, Tcirg1, Lrfn4, Rce1, Klc2, ENSMUSG00000117710, Rela, Neat1, ENSMUSG00000043488, ENSMUSG00000098986, Tigd3, Lrrn4cl, Ubxn1, Tmem138,
Cyb561a3, Patl1, Tle4, D030056L22Rik, Anxa1, Gm50239, Myof, Pgam1, Zdhhc16, Exosc1, Mrpl43, Twnk, Oga, Nt5c2, Taf5, Gm50281, Gsto1, ENSMUSG00000097636, Dusp5, Gm50394, ENSMUSG00000087355, 4930447M23Rik, Etl4, Ndor1, Tmem203,
Edf1, Qsox2, Coq4, Trub2, BC005624, Rpl35, Stam2, Pkp4, Wdsub1, ENSMUSG00000109667, Nostrin, Pdk1, Gpr155, ENSMUSG00000087176, Dnajc10, Arfgap2, Gm13792, Cd82, Ttc17, Trim44, Rcn1, Ccdc34, Emc7, Disp2, Ppip5k1,
Wdr76, Mfap1a, Ap4e1, Mrps5, Slc20a1, Gm56350, Napb, Tpx2, Commd7, Rbm39, Fitm2, ENSMUSG00000053353, Ptpn1, Pmepa1, Il7, Gm16685, Fxr1, Gm43077, Tm4sf1, 4931440P22Rik, Mef2d, 1700113A16Rik, Il6ra, Gm42809, Gabpb2,
Gm16740, Ttf2, ENSMUSG00000093054, Ptbp2, Gclm, Snora24, ENSMUSG00000104960, Ostc, ENSMUSG00000085558, ENSMUSG00000080663, Mdn1, ENSMUSG00000081592, Ube2j1, 4933421O10Rik, Rngtt, Gm11934, Kif24, Nudt2, Atp8b5, Gba2, Rgp1, Grhpr, Shb, Trmo, Tex10,
Tmem38b, Tmem245, Slc31a2, Cntln, Atg4c, Acot11, Mob3c, Nsun4, Atp6v0b, Foxj3, Frg2f1, Cap1, Macf1, Mycbp, Smim12, Snora44, ENSMUSG00000064949, Pigv, Pafah2, Man1c1, Mul1, Pla2g2c, Ubxn10, Ubr4, Iffo2,
Epha2, Gm16008, Mrpl33, Ppp1cb, Gm43312, Poln, Haus3, Slc75a1, Rab28, Fbxl5, Gm43182, Wdr19, Gm43279, Septin11, Gm43173, Prkg2, Lrrc8c, Ccdc18, Pigg, Gm43081, Chek2, Hscb, Sart3, Iscu, Usp30,
Ung, Wsb2, Tpcn1, Drc10, Ddx54, Rita1, Tmem116, Erp29, Gm42651, Atp6v0a2, Ubc, Gm10382, Gm42992, Styxl1, Mdh2, Serpine1, Srrt, Ephb4, Gm36266, Mafk, Iqce, Cyth3, Mtif3, Gm42791, 5930430L01Rik,
Sem1, Coxfa4, Samtor, ENSMUSG00000098525, ENSMUSG00000098874, Lsm8, ENSMUSG00000106874, Ing3, Gcc1, Ube2h, 1700095J07Rik, Copg2, ENSMUSG00000085321, Ndufb2, Gm16272, Gm38294, Zfp398, Zfp775, ENSMUSG00000107574, Gsdme, Ppm1k, Tmsb10, Cct7, Pradc1, Dusp11,
4930553P18Rik, Pcyox1, Rpn1, Eefsec, ENSMUSG00000107561, Vmn1r40, Eogt, Gm44065, ENSMUSG00000084157, Crbn, Il17rc, Vhl, Tatdn2, Rad52, ENSMUSG00000097831, Atn1, ENSMUSG00000030337, Emp1, Etfrf1, Dnai7, Ppp6r1, Gm44878, Zfp606, Zscan22, Bicra,
Vasp, Ppp1r13l, Clasrp, Zfp93, ENSMUSG00000087371, Fbxo17, Psmd8, 1600014C10Rik, Fcgrt, Pih1d1, Aldh16a1, Tsg101, Gm27252, Isg20, Mfge8, Sema4b, Wdr73, Tenm4, Serpinh1, Xrra1, Spcs2, Taf10, Ctr9, Btbd10, Rexo5,
Eri2, Tufm, Zfp747, Pstk, Eef1akmt2, Ptpre, Echs1, Bet1l, Ric8a, Sirt3, Psmd13, Phrf1, Chid1, Cars1, ENSMUSG00000086828, Fbxo25, Atp7b, Alg11, Tcim, Plpp5, Thap1, Brf2, ENSMUSG00000109773, Prag1, Fgf20,
Micu3, Mir7666, Ccdc110, Hpf1, Zfp868, Gm20422, Gmip, Kxd1, Use1, Ocel1, Babam1, Prkaca, Dcaf15, G430095P16Rik, Calr, ENSMUSG00000087685, Vps35, Orc6, Nod2, Arl2bp, Cx3cl1, Usb1, Zfp319, Cklf, Dync1li2,
ENSMUSG00000110630, Tppp3, Atp6v0d1, ENSMUSG00000104168, Zfp90, Vps4a, Gm16208, Hsbp1, Cotl1, Snai3, Coa6, Gm26759, Smco4, Zfp426, Fbxl12, Ubl5, Fdx2, Gm49373, Tmed1, Ecsit, Zfp809, Dcps, Tirap, Gm26737, Dpagt1,
H2ax, ENSMUSG00000105072, Gm48853, Zpr1, Plet1os, Gm25558, Npat, Atm, Loxl1, ENSMUSG00000103486, Uaca, ENSMUSG00000095738, Pdcd7, Snx1, Tex9, Cgas, Irak1bp1, Tent5a, Morf4l1, Armc8, Setd2, Fbxl2, Crtap, Glb1, Tmppe,
Gm17157, Tmem158, Rpgr, Med14, Gm14634, 5730405O15Rik, Zfp280c, Vma21, Mpp1, Prkx, Zc4h2, Chmp1b2, Tent5d, Armcx2, Gprasp1, Armcx5, Fgd1, Huwe1, Rab9, Tcea1, Gm28287, Gm37146, Fhl2, Uxs1, Ormdl1,
Pms1, Gm28778, Xrcc5, Smarcal1, Ttll4, ENSMUSG00000113880, Pid1, ENSMUSG00000094834, Armc9, Ilkap, D2hgdh, Nifk, Gm27184, Tmem185b, Tmem37, Gm1627, Tmem9, Ascl5, Tsen15, Arpc5, Smg7, Rasal2, Cenpl, Dars2, Gm18407,
Dusp10, 1700056E22Rik, Ccdc170, Pcmt1, Adat2, Pex3, Gm48563, Gm15271, Crybg1, Hace1, Gja1, Lrrc20, D830039M14Rik, Hnrnph3, Pbld2, Reep3, Egr2, A930033H14Rik, ENSMUSG00000055872, Mcm3ap, Ybey, Hacl2, Bsg, Med16, ENSMUSG00000095023,
Sbno2, ENSMUSG00000089228, ENSMUSG00000083808, Hmg20b, Zfp873, Slc41a2, Fbxo7, ENSMUSG00000097692, Metap2, Rlig1, Bbs10, Wif1, Usp15, ENSMUSG00000099088, Gm4129, Eef1akmt3, Ccdc117, Asb3, Gm12111, Pttg1, Ifi47, Zfp354b, Rmnd5b, Zcchc10, Mir7671,
Anxa6, Mief2, Mir5100, Shmt1, Tmem11, Aldh3a1, Ubb, ENSMUSG00000087120, Snord49b, Snord49a, 2410006H16Rik, Elac2, Zkscan6, Cntrob, Trappc1, Rnf227, Cyb5d1, Naa38, Med31, 4930563E22Rik, Wdr81, Rpl23a, ENSMUSG00000065676, Nos2, Mir193a,
Utp6, Suz12, Zfp207, Slfn9, AA465934, Heatr6, Aatf, Spop, ENSMUSG00000078706, Cbx1, Med1, Naglu, Plekhh3, Rundc1, Gm27029, Ptges3l, Fzd2, Map3k14, Amz2, Fam20a, Gga3, Mrps7, Ubald2, Mfsd11, Srsf2,
Lgals3bp, Fasn, Rab40b, Fn3krp, Asxl2, 1110002L01Rik, Adam17, Gm49586, Klf11, Kidins220, ENSMUSG00000113774, Sh3yl1, Acp1, Snx13, Ankmy2, Ifrd1, Gm7008, Mir1938, Dock4, Zfp277, Nfkbia, Prpf39, Nemf, Gm39473, Pals1,
Zfp36l1, Actn1, Erh, Slc39a9, S2bpcox16, Synj2bp, ENSMUSG00000091947, Gm17191, Gm48008, Tgfb3, Hhipl1, 3110009F21Rik, ENSMUSG00000113361, Exoc3l4, Inf2, Zmynd11, Psma2, Mrpl32, Gli3, H2bc9, Cmah, ENSMUSG00000084788, Rpp40, Gm48746, F13a1,
Ninj1, Fgd3, Higd2a, Nop16, B4galt7, Hnrnpa0, Slc35d2, Ctsl, Uqcrb, Ramacl, Zfp712, ENSMUSG00000114516, Mrpl36, Slc12a7, Lrrc14b, Rhobtb3, Adgrv1, Polr3g, Mblac2, ENSMUSG00000089940, Atg10, Ptcd2, Mrps27, Gm26559, Gm47849,
Smim15, Gpbp1, Hmgcs1, Saysd1, Gm26660, Appl1, Wapl, ENSMUSG00000115007, ENSMUSG00000089901, Rnase10, Hnrnpc, Pck2, Micu2, ENSMUSG00000097303, Fdft1, Clu, Kctd9, Zc3h13, Slc25a30, Gtf2f2, Wbp4, Elf1, ENSMUSG00000053821, 9330188P03Rik, Spry2,
Clybl, Rimoc1, Gm2093, Prkaa1, Fyb1, Lifr, Gm17044, Golph3, 1810049J17Rik, Zfp622, Laptm4b, Osr2, Gm35019, 2310043O21Rik, Zhx2, Washc5, Nsmce2, ENSMUSG00000099295, ENSMUSG00000091412, Nrbp2, Cyc1, Catsperq, Zftraf1, 1110038F14Rik, Triobp,
ENSMUSG00000116287, Pick1, Gm49486, Pla2g6, Rpl3, ENSMUSG00000105167, Rps19bp1, Mcat, ENSMUSG00000093394, 1810021B22Rik, Trabd, Senp1, ENSMUSG00000097150, Soat2, Hnrnpa1, Nfe2, Gm15885, Rsl1d1, 2610020C07Rik, Cpped1, Ppm1f, P2rx6, Lrrc74b, Med15, Septin5,
Camk2n2, Gm22741, A230028O05Rik, Tmem44, Lsg1, Ppp1r2, Lrch3, Heg1, Poglut1, Arhgap31, Btla, Plcxd2, Trmt10c, Tmem45a, Gm15839, Adamts5, Cryzl1, Vps26c, Mpc1, Pde10a, Gm49962, Mrgprh, Acat2, Zfp760, Ccnf,
Rnps1, D330041H03Rik, Nme4, Tuba-rs1, ENSMUSG00000013562, Cyp4f41-ps, Zfp472, Zfp318, Mea1, Klhdc3, Ddx11, Lrrc30, Tgif1, Spdyaos, Foxn2, Zfp438, ENSMUSG00000117641, Greb1l, Osbpl1a, Zfp521, Slc39a6, Elp2, Apc, Tmco6, Synpo,
Pcyox1l, Gm50352, Mex3c, Atp5f1a, Kmt5b, ENSMUSG00000024869, Gm16312, Nudt8, 4833408A19Rik, Efemp2, Znrd2, Gm50387, Ehd1, Gm14963, Prdx5, Trmt112, Tmem216, Ddb1, Tkfc, Psat1, Cemip2, Pum3, Rps15a-ps2, A930007I19Rik, Rnls,
Fra10ac1, Armh3, 4930505N22Rik, As3mt, Mir6407, Mxi1, Gfra1, Prdx3, Echdc3, Pdss1, ENSMUSG00000069136, Tubb4b, Dpp7, Sec16a, 0610009E02Rik, Gtf3c5, Ak8, Spaca9, Setx, Set, Zer1, Fubp3, Fpgs, Tor2a, Ralgps1,
Qtman, Gm13470, Gm28639, Hnrnpa3, Gm24574, Ube2e3, Zdhhc5, Slc39a13, Srp14, Gchfr, Gm28042, ENSMUSG00000087458, Jmjd7, ENSMUSG00000081219, Trpm7, Ncaph, Pank2, Ralgapa2, Abhd12, Kif3b, Asxl1, 2500004C02Rik, Norad, Sys1, Trp53rka
